unchar-2 iModulon
Salmonella enterica Typhimurium LT2, iModulonDB, dataset core

Category: Uncharacterized
Method: independent component analysis of an RNA expression compendium
Expression variance explained: 0.46%

Member genes:
- STM0159: putative restriction endonuclease [Replication, recombination and repair]
- STM0293: putative cytoplasmic protein
- STM0295: putative cytoplasmic protein
- STM0335: putative outer membrane protein
- STM0345: putative inner membrane protein
- STM0763: transcriptional regulator, lysR family [Transcription]
- STM0972: homologous to secreted protein sopD [Transcription]
- STM1265: putative response regulators [Transcription]
- STM1268: putative cytoplasmic protein
- rfc (STM1332): O-antigen polymerase
- STM1554: putative coiled-coil protein
- STM1856: putative cytoplasmic protein [Function unknown]
- STM1941: putative inner membrane protein
- rfbU (STM2086): mannosyl transferase [Cell wall/membrane/envelope biogenesis]
- rfbV (STM2087): abequosyltransferase [Cell wall/membrane/envelope biogenesis]
- rfbX (STM2088): putative O-antigen transferase [Function unknown]
- rfbJ (STM2089): CDP-abequose synthase [Carbohydrate transport and metabolism]
- STM2137: putative cytoplasmic protein
- STM2138: putative cytoplasmic protein [Function unknown]
- oafA (STM2232): acetylation of the O-antigen (LPS) [Lipid transport and metabolism]
- STM2743: putative cytoplasmic protein [Signal transduction mechanisms]
- STM2746: putative excinuclease ATPase subunit [Function unknown]
- STM2747: putative cytoplasmic protein [Function unknown]
- sicP (STM2879): chaparone related to virulence [Function unknown]
- STM2903: putative cytoplasmic protein
- rtcB (STM3519): putative cytoplasmic protein [Function unknown]
- rtcR (STM3522): sigma N (sigma 54)-dependent regulator of rtcBA expression [Transcription]
- rfaZ (STM3715): lipopolysaccharide core biosynthesis protein [Function unknown]
- rfaJ (STM3717): UDP-D-glucose:(galactosyl)lipopolysaccharide glucosyltransferase [Cell wall/membrane/envelope biogenesis]
- rfaI (STM3718): UDP-D-galactose:(glucosyl)lipopolysaccharide-alpha-1,3-D-galactosyltransferase [Cell wall/membrane/envelope biogenesis]
- rfaB (STM3719): UDP-D-galactose:(glucosyl)lipopolysaccharide-1,6-D-galactosyltransferase [Cell wall/membrane/envelope biogenesis]
- yibR (STM3720): putative inner membrane protein [Cell wall/membrane/envelope biogenesis]
- STM3845: putative inner membrane protein [Transcription]
- STM3846: putative reverse transcriptase [Replication, recombination and repair]
- STM4156: putative cytoplasmic protein
- STM4157: putative cytoplasmic protein
- ytgA (STM4472): putative inner membrane protein [Function unknown]
- yeeN (STM4499): putative cytoplasmic protein [Transcription]
- STM4522: putative inner membrane protein
